Gene set: trans-Golgi network (GO:0005802)
Species: Caenorhabditis elegans
Database: WormEnrichr library GO Cellular Component AutoRIF
Set type: genes linked to the term through PubMed papers that mention both

Genes (36):
- apt-9 (ADP-ribosylation factor-binding protein GGA1)
- pkc-3 (Protein kinase C-like 3)
- daf-2 (Insulin-like receptor subunit beta;Protein kinase domain-containing protein;receptor protein-tyrosine kinase)
- tbc-8 (Rab GTPase-activating protein tbc-8)
- lin-10 (Protein lin-10)
- agef-1 (SEC7 domain-containing protein)
- tpst-1 (Protein-tyrosine sulfotransferase A)
- ifb-2 (Intermediate filament protein ifb-2)
- rme-1 (Dynamin-type G domain-containing protein)
- cccp-1 (CARD domain-containing protein)
- egl-17 (uncharacterized protein)
- rsd-3 (ENTH domain-containing protein)
- ric-19 (Resistance to inhibitors of cholinesterase protein 19)
- mtm-6 (Phosphatidylinositol-3,5-bisphosphate 3-phosphatase MTMR6;phosphatidylinositol-3,5-bisphosphate 3-phosphatase)
- wve-1 (WH2 domain-containing protein;Wiskott-Aldrich syndrome protein family member)
- tgn-38 (Trans-Golgi network integral membrane protein 2)
- hid-1 (Protein HID1)
- toca-2 (Transducer of Cdc42-dependent actin assembly protein 2 homolog)
- rol-6 (Cuticle collagen rol-6)
- ajm-1 (Apical junction molecule;Apical junction molecule ajm-1)
- tpst-2 (Putative protein-tyrosine sulfotransferase)
- rund-1 (RUN domain-containing protein)
- snx-3 (Sorting nexin-3)
- let-23 (Receptor tyrosine-protein kinase let-23;receptor protein-tyrosine kinase)
- lin-44 (Abnormal cell lineage protein 44)
- che-14 (SSD domain-containing protein)
- arf-1 (ADP-ribosylation factor 1-like 2)
- unc-101 (AP-1 complex subunit mu-1-I;MHD domain-containing protein)
- mtm-9 (Myotubularin-related protein 9)
- toca-1 (Transducer of Cdc42-dependent actin assembly protein 1 homolog)
- par-6 (Partitioning defective protein 6)
- cdc-42 (Cell division control protein 42 homolog)
- dkf-1 (Serine/threonine-protein kinase dkf-1)
- lin-3 (EGF-like domain-containing protein;Protein lin-3)
- bgnt-1.1 (I-beta-1,3-N-acetylglucosaminyltransferase)
- crp-1 (Cdc-42 Related Protein)
